Disease: neurodevelopmental disorder with hypotonia, language delay, and skeletal defects with or without seizures
Species: Saccharomyces cerevisiae S288C
Database: Alliance of Genome Resources disease annotations
Description: An autosomal dominant intellectual developmental disorder characterized by behavioral abnormalities and developmental delay ranging from mild-to-moderate impaired intellectual development with expressive language delay to severly impaired intellectual development, severe hypotonia with delayed walking or inability to walk, and poor or absent speech that has material basis in heterozygous mutation in the CACNA1C gene on chromosome 12p13.33.
Identifier: DOID:0070536
Synonyms: NEDHLSS
Parent terms: is a autosomal dominant intellectual developmental disorder; is a bone disease; is a epilepsy; is a Language Development Disorders; is a Muscle Hypotonia
Evidence codes: IEA electronic annotation

Associated genes (1):
- CCH1 (calcium channel protein CCH1): implicated via orthology, IEA based on CACNA1C (Hsa)
